GO term: nonribosomal peptide biosynthetic process
Species: Sus scrofa
Database: Gene Ontology annotations
Description: The biosynthetic process in which peptide bond formation occurs in the absence of the translational machinery. Examples include the synthesis of antibiotic peptides, and glutathione.
Identifier: GO:0019184
Synonyms: non-ribosomal peptide biosynthesis; non-ribosomal peptide biosynthetic process; non-ribosomal peptide formation; non-ribosomal peptide synthesis; nonribosomal peptide anabolism; nonribosomal peptide biosynthesis
Parent terms: is a peptide biosynthetic process
Child terms with annotated genes: glutathione biosynthetic process (5); siderophore biosynthetic process (1); amino acid activation for nonribosomal peptide biosynthetic process (1)
Aspect: biological process
Evidence codes: IEA electronic annotation

Genes annotated directly (1):
- CNDP2 (carnosine dipeptidase 2): involved in, IEA

Further genes annotated to more specific terms (7):
AASDH, BDH2, GCLC, GCLM, GGT1, GSS, SLC1A1
